Organism: Homo sapiens
Source: Enrichr library Rummagene signatures
Set type: gene sets mined from supplementary tables of open-access papers
Resource: https://rummagene.com/

Labelled down (38):
TNS3 F11R CDC42BPB SFN PFKP CORO1C ZNF185 EPCAM EZR CSRP1 ANLN PXN BAIAP2L1 CAV1 KRT18 CAPN1 PPL EGFR ITGA3 EPS8L2 CTNNA1 PDLIM2 CTNNB1 RALA SLC3A2
TRIM29 ARPC5L PTPN1 PKP3 TACSTD2 GCN1 JUP ARF6 SEPTIN9 CTNND1 EHD1 CTTN MISP

Gene list: PMC7419050-CAS-111-3071-s006.xlsx-down Regulated GO Terms protein-Unnamed 1
Study: PMC7419050
